# ZNF587B (zinc finger protein 587B)

Organism: Homo sapiens
Source: ChEA3 tissue library, muscle
Content: genes co-expressed with the factor in samples of this tissue

Co-expressed genes (300):
AC092881.1, ZNF407, INO80D, TAS2R30, ZNF460, ZNF552, RRP8, MDM4, GPATCH2L, ZNF814, BAZ2B, TAC4, BRAF, GDAP2, USP34, ZNF782, RNF169, BIRC6, VPS13C, ASH1L, SMG1P3, RC3H1, ATXN7, RP11-274B21.1, HYCC2,
RP11-157K17.5, ANKRD12, RALGAPA1, SMG1, ATAD2B, SMG1P1, LRRTM2, ANKRD36, BRWD1, BDP1, PLEKHA3, PSMD10P1, PHC3, PCNX1, NAA25, RP11-351O1.4, AP000769.1, MLH3, DENND4A, CRYBG3, LCOR, VCPIP1, AC002543.2, WDR7, ERCC6L2,
MKLN1, ZNF573, EXOSC6, AGO3, RICTOR, CLOCK, TET2, ZNF417, LHFPL5, N4BP2L2, MED13, BRD10, ZNF780B, PPP6R3, RP11-474L11.5, GAPVD1, CHD2, DMXL1, HOOK3, TMEM33, KMT2C, UBR1, SPG11, ELK4, RP11-176H8.1,
ALMS1, SENP5, ARIH1, LNPEP, ZNF587, AC016549.1, MPV17L, NBEAL1, PRELID1P3, CRLF3, MDN1, ZBTB37, RP11-453N18.1, CFLAR, AKAP9, RP11-420A21.1, MGA, ZNF121, CPLANE1, HLA-DPB2, GPR18, CCDC66, ZNF233, SYNE1, SCAF11,
MLANA, BLTP1, KIAA0825, ANKRD36C, ZNF236, ZNF81, PURA, SNRPGP18, MBD5, VPS13D, PRSS48, DDX18P1, RP11-9J18.1, NHLRC2, ARFGEF1, ELF2, CTD-2381F24.1, ZNF264, ZBTB20, ZNF44, KANSL1L, TNRC6B, DICER1, SENP6, AP3B2,
ZNF800, ZBED6, SETD2, KMT2E, RP11-99A14.1, DOP1A, TAS2R18P, NFAT5, SPATA31G1, ZNF507, NCOR1, ZNF451, CEP350, ETF1P2, RP11-214J9.1, LINS1, CENPC, ITPR2, TAS2R64P, INTS6, DIP2C-AS1, CARINH, UBR5, MYO9A, OTULIN,
LONP2, USP45, MAP3K2, THADA, CD160, SLC60A2, ZNF141, PCF11, NAIP, CHD9, RP11-95J11.1, ZNF808, WDFY3, CACYBPP1, CSPP1, ARHGEF12, ATG2B, USP15, TOR1AIP2, SMG1P5, RPL36AP33, VPS13A, KCNRG, UBN2, BCLAF3,
RP11-15J10.8, FTH1P24, LRIG2, ANKAR, RP1-37M3.8, SLC68A2P, MON2, RP11-345I18.4, BTBD18, ZNF207, AC000367.1, NOL9, ZNF652, ZNF644, BPTF, RP11-437B10.1, MTPAP, USP31, APC, PCDHGA8, RAPGEF6, LRCH3, ADGB, NPIPB4, SETX,
PIAS2, EBLN2, RAB11FIP1P1, TMEM14EP, ZNF776, ZNF805, AC003989.4, RP11-454F8.2, RNF180, DNHD1, FAM135A, RP11-393I2.2, RIF1, GS1-124K5.2, RP11-578F21.1, LARP4, TCP11L2, DGKH, HELZ, RBM15, SHOC1, FCF1P5, SNX13, ESR2, VTI1A,
TVP23CP1, PCDHGB8P, LYST, RP11-1023L17.1, EPC1, ANKRD17, DMD, ZFX, RP11-2H8.4, DPH6, SMG1P4, HMBOX1, SLC10A1, ARHGAP26, ZNF548, SHPRH, SMAD2, RP13-1056D16.2, FBXL20, ZNF440, ZNF250, ZNF283, ST7L, INVS, GK5,
MTMR7, RP11-288K12.1, MRPL42, ZBTB35, SLMAP, RP11-775J23.2, RP11-157L3.11, ZNF638, PHB1P12, PHIP, ZNF546, TCF7, FNIP1, BRD7P4, RP11-311B14.1, NPAT, SMCHD1, ARID2, VPS13B, RP11-687F6.4, PIGFP2, SNX29P2, ZNF442, AC159540.14, SPAG9,
RANBP2, ANKRD36B, METTL21AP1, SUZ12P1, TASOR2, NF1, YTHDC2, MAK, NOTCH2NLA, IFNK, DDX6, FANCC, DDX18P5, CACUL1, NEK4, FRYL, ADAM20, PGGT1B, XRN1, NUDT13, ANKRD44, ARID1B, PUS10, CEP192, NIPBL
